Organism: Schizosaccharomyces pombe
Source: Gene Ontology annotations
Aspect: molecular function
Evidence codes: IDA direct assay

Genes annotated directly (1):
- aps1 (diadenosine 5',5'''-p1,p6-hexaphosphate hydrolase Aps1): enables, IDA PMID:10090752

GO term: bis(5'-adenosyl)-pentaphosphatase activity
Catalysis of the reaction: P1-P6-bis(5'-adenosyl) pentaphosphate + H2O = AMP + adenosine 5'-tetraphosphate.
Identifier: GO:0034432
Synonyms: AP(5)A hydrolase activity; AP-5-A hydrolase activity; AP5A hydrolase activity; Ap5a pyrophosphohydrolase activity; diadenosine 5',5'''-P1,P6-pentaphosphate hydrolase activity
Parent terms: is a pyrophosphatase activity
